Organism: Homo sapiens
Source: TFLink, small- and large-scale evidence (part 3 of 4)

Targets, continued:
IARS1, ANKMY2, LRRC49, CLP1, ACOX1, MXD1, ST3GAL5, CDKN1C, B9D2, TCF3, PRRG2, RBM44, ATF4, DTNBP1, F2R, FREM2, ABI2, SLCO4C1, ARRDC4, CEBPA, USP15, RAB40B, MAU2, HHAT, C22orf46P,
CEMIP, MRPS5, LSM6, HNRNPM, H2AJ, GPR108, RIOK3, NDUFS1, GPR137, DNAJC24, GLCCI1, FAM131C, FASTKD1, MRPL2, WIZ, SPIN2B, OTP, ADGRL1, YAF2, UPF3A, ABCB4, CNNM2, MVD, ZDHHC6, TP53INP2,
TMSB4X, STAG2, MRPS18B, MAP9, CDC40, NDNF, GAPVD1, CABLES2, SYPL1, RBAK-RBAKDN, ZNF337, NEURL1B, SLC25A34, SDE2, DAB1, KRABD5, HNRNPR, ANKFY1, KLF4, ARF4, RPS25, GTPBP10, SNCAIP, BAG1, NIP7,
PATJ, PCSK2, SPSB3, MRM3, CFAP300, DOCK2, ARHGAP12, RFLNA, P2RX4, TMEM129, DLX4, HPS1, SLC1A1, HRH2, ERMARD, THOC7, CARS1, LZTS3, RNF207, EDEM1, DCTN6, SHANK2, KIAA0040, MT2A, DUSP13B,
MAPK6, ALYREF, ACLY, ZNF84, ASMTL, ATP5MK, CGRRF1, PLTP, ZNF16, NOTO, SOCS6, SSX2IP, HMGXB3, ZC3H10, UBE3B, AK1, CHKA, RND2, SLC25A25, NFIB, ANKRD20A8P, COX7A2L, AP1B1, POLR1A, SNX3,
TRAF4, C10orf67, CPSF4, ZFPM1, FBXO5, MYO7A, DAPK1, RBBP4, SUMO3, PC, RNF146, TSSK6, MED7, MTHFD1L, CCDC59, MRPL12, FAM187A, PIK3R3, FAM20B, AP5B1, NKX6-2, RAD21, ATP6V1G1, LYPLA1, GDI1,
NXT2, SMPD2, TTC9C, DDX25, TTC21B, CDK7, ZHX3, BAALC, SPACA3, SLC35F4, DRAXIN, ZNF672, TDRD3, NFASC, ABHD11, HP1BP3, CDADC1, SENP8, LMNB1, ITM2C, GK, AP2A2, TM7SF3, SMS, CMTR2,
KANK3, SPINT2, RBM34, EYS, PLEKHA8, CGB2, TGDS, SLC30A9, SLC36A1, SNX10, ATP1B1, PDE6D, EIF4G3, CCDC117, CHRD, GTF2B, PTAR1, METTL23, SRSF9, CISD3, MXRA8, TRMT13, NAA60, ERCC8, BTNL9,
VWDE, C8orf44, HDAC3, LRPAP1, RPL17, CSRP1, DDX39A, TIGAR, FAIM, SCAF11, HSPA8, ITPRID2, RNPEP, GCSH, TMEM151A, SNRPA1, CRADD, PCBD2, AKAP19, FHIP2B, HIF3A, TSLIG1, BBOF1, MDC1, ZNF573,
GTF2E1, GSDME, OPN3, R3HDM4, RAB11A, RANBP2, ZBTB7C, SPEG, C19orf81, CSNK1A1, SPIRE1, TUFM, EMC4, TRMO, CHMP4C, NOXO1, FGFR2, USP39, MCMBP, SMPD3, GGH, CTSD, PRKCB, WARS1, TAFA2,
PDCD2, CPSF1, TOR1A, CACTIN, SRD5A3, INTU, BBS9, EPB41L4A, KDM5B, SEPTIN1, PAIP1, MACO1, REXO2, PKM, NARF, DBT, UBA3, CPAMD8, CDCA3, CPEB3, PRKCD, CTSF, C19orf25, PPIB, TEDC1,
PLEKHA4, RXYLT1, ROPN1L, CSTB, HOXB8, FUOM, BRCC3, GLRX2, SUCLG1, RFX1, OS9, APBA3, ZCCHC4, NCDN, LSM2, ABCD2, CLTCL1, CYP2S1, GM2A, SPTA1, PDIA5, MDP1, FARP1, MPV17, INTS6,
NOSIP, ELAVL3, WDR83, MTCH2, ASS1, ARL4C, UHMK1, IGSF9B, DEAF1, SPTLC1, FANCA, MEA1, ZNF701, LOX, BFAR, HSP90AA1, UGP2, RNF44, ERMAP, GRM4, HOXA1, SLC19A1, APOBEC3B, CEP170, ZNF286A,
PHF24, IRX4, YPEL5, GPX3, TTC14, GMPPB, ZNF540, YTHDF1, PYGB, CBFA2T2, KCNK15, ZFPL1, PSMA4, PARPBP, SEC62, INPP5F, NACC2, TLDC2, EHMT2, GALNTL6, TACC1, PSMG3, FLT3LG, PTPRU, TAF1C,
THAP4, TASOR, XIAP, ZNF430, PDE5A, BLOC1S2, TMEM128, RAB3IL1, EIF3B, MORN2, DIABLO, NPL, SNX11, COL19A1, KAT14, WEE1, NFIL3, BECN1, CNOT7, PPP2R1B, GTPBP2, B3GAT3, TMEM121, TTC24, IFT43,
APPL2, DNAJC4, GSTM5, CCDC144NL, FOXRED2, GTF2E2, SRFBP1, VLDLR, CASP7, CDCA5, ITGAE, IRX5, CEMIP2, TSPAN4, BTN2A2, VAV2, RPRM, RAB30, MAFB, H3C15, KCNMA1, TSLIG3B, MEGF8, CTU2, VIPR1,
IMP3, XBP1, IMPA1, ANKRD65, EFHB, APLF, MCRIP2, ZBTB12, POFUT2, CHSY1, AUTS2, EDN3, SNRNP35, OLFML2A, PLCG1, METTL18, TSKU, DHRS7, TRIO, ENC1, ABHD4, CAMK2N1, IMMP1L, ARHGAP11B, SNX19,
PRKD1, ENKD1, EPS8L2, XPC, KAT2A, ACAP2, TRIM26, PAQR8, TXNRD2, RNF7, DHX29, TSHR, GREP1, CCDC148, DRG1, FPGT, GRK3, NSRP1, MXD3, ANKMY1, OAZ3, PJVK, DCPH1, KLHL35, DIS3L,
VRTN, CES2, PLA2G4B, FCER2, TMEM185B, IRX1, PDP1, TGIF1, SH2B3, TSSK3, ZNF564, AMPD2, CRTAP, MYSM1, DPYSL4, RBM6, VSTM2A, TSR3, UIMC1, CETN2, CD22, SPNS1, AK5, ANKRD13C, FAM53B,
SLC12A6, REXO4, SLC25A5, LRGUK, SLC52A1, POLR1D, SPA17, TTLL13, C19orf47, SRPK1, NLN, FIG4, ITGA7, ALG10, WBP2, PMPCA, TMEM14C, N4BP3, NOVA1, TMA16, RMND5B, PIGT, IRF6, ZNF585A, TRBJ2-4,
LUZP1, GOLIM4, BMAL2, VEZT, PLEKHG5, SLC6A16, RIMS3, SCD5, CTNNB1, PNKP, KCTD8, C2orf81, ARHGEF25, RHOT1, MICB, CLDND2, IFT25, LGI4, ZBTB44, TBXAS1, SERGEF, PEX11A, KY, ZNF787, MARK3,
LAX1, PEX5, CCSER2, LRRC27, ATP2C2, LSM10, HSPBP1, ABL2, CDO1, IPMK, BIRC5, CALB1, ANO1, DUSP23, HINFP, SLC37A3, PLAU, KCNC3, FAM162A, DPH1, RALA, AFDN, CHUK, PAIP2, CDCA7,
AKR7A2, KIF20B, RAB11B, ISCA2, SLC7A6OS, NDUFS7, TANC1, DYNLRB1, VPS37A, TMEM243, RBIS, SRPRB, BCS1L, SH3BGRL3, POMT2, SCN1B, APTX, RTEL1-TNFRSF6B, NHERF1, TRGV8, ZNF211, RAPGEF5, EFR3B, HAX1, ANKH,
HOXC11, PLSCR1, CDK17, MSH5, ZNF668, WAC, KCTD16, SMIM32, GAMT, PLEKHF1, NGRN, CD276, WARS2, PTK2B, SNRNP25, TMCO6, SYNGR4, RPS12, EPG5, BMP4, MDFIC, SPC24, CEP126, ABTB1, SUV39H2,
ZCCHC12, AGTPBP1, MOGS, SLC25A48, FBLN5, SLC25A6, TRUB2, JAKMIP1, PPP4R1, SLC25A4, SAP25, PLA2G12A, GIGYF2, MAP3K7, PDCD6IP, CBL, DYNC2LI1, RIMS1, RABEP2, ZNF182, SEMA5B, CDC42BPG, MTMR2, POLR2G, ADI1,
CYB5R4, RAD1, NOG, ATAD3A, NDST1, TRIR, RBP5, DCLRE1B, SCAMP1, C18orf54, CFAP184, ARVCF, RNF40, KCTD11, RRS1, TES, TMA7, HDLBP, STX2, UBE2V1, CYRIB, ARFGAP1, HLA-DMA, CEP76, TMEM53,
SDAD1, PRCD, RGL2, SUSD5, C6orf89, DNAJC5, MAPK1, BTN2A1, ZNF621, KATNAL2, NFATC4, HELT, ZDHHC22, THOC3, NUBP1, SEPHS1, LHPP, SLC14A1, GFUS, PDE4C, MTAP, SMIM20, YAE1, MAN1A2, DBI,
WWP2, TIPIN, HSPB9, MARCHF4, POLR3D, ELOVL6, PKN1, TMSB4Y, HOMER2, IGLV11-55, TMEM181, SPTAN1, LCA5L, TMEM126B, DHFR2, ARPC1A, STRBP, OSBP, PAQR4, MLYCD, DDB1, DNASE1, TET3, CLPSL2, PCNX2,
HM13, ANKRD42, NET1, DNPEP, TMEM14B, SLC71A3P, TMEM253, NDUFC2-KCTD14, ARID2, CHRAC1, XXYLT1, ZNF589, TBCB, DDX19B, RIT1, RIOX1, EMC7, MIX23, RRM2B, CSF1, POU2F3, RNF170, SEPTIN5, ALKBH6, EPHB4,
YIPF1, AP3D1, ALDH4A1, GRAMD1B, RMDN3, SMG5, CDH6, ITPK1, TTLL9, GOLPH3, SURF1, ADAM9, PHF21B, NUP98, ACAN, THAP8, PDE4D, EIF4H, CCDC43, MAST3, CASD1, ZNF644, C12orf57, LRRC59, KCTD19,
CHDH, PPIL3, FAM110A, AURKA, KLHL28, SNIP1, EIF3M, ZNF706, MOB1A, ADAMTS17, SH3BP5L, GOLGA5, SH3RF3, TM9SF2, SNAP29, SART3, LRRC34, WDR82, ARID3A, ARF5, FBXO41, ITGA9, SPATA7, SLC38A10, SYS1,
RAMP1, MARVELD3, TOP2B, OTUD6B, PSMG2, WSCD1, KAT6A, CCDC150, SERPINB8, RBM42, PLD1, SLC16A12, STX5, RNFT2, COQ3, ELOVL7, VTI1B, XKR9, ANKRD36C, AGK, PDPN, POLRMT, TMTC1, CDKL3, MPV17L2,
TCEANC2, ETFRF1, PIK3C2B, RAP2B, GRIPAP1, NR3C1, PPAN, SHMT2, ASAH2B, DENND11, RWDD2B, PDE12, ZNF410, BAP1, RCOR3, ERAP1, TFPT, ACTL6B, CDH23, DOC2A, DIRAS1, CYP2W1, ASTN2, DCP2, POLR2I,
RABIF, TMEM74B, GLI4, SFXN5, TCEAL9, ZFTRAF1, SLC7A11, ST6GALNAC4, CNTROB, ZBTB1, NPDC1, PLEKHA7, ELL, SAP18, TIMM21, DNAJA2, RAB40C, SCARF2, MTOR, FBXO46, POMK, SH3BP2, DCDC2B, DHX57, SLC6A11,
PAQR3, NCOA2, IKBKG, MAGI3, ANKEF1, RTEL1, NPAT, SLC25A28, MED4, BCAS4, ASXL1, HES5, NSUN4, DHRS1, PNPLA3, DRC5, BTBD3, TIMM10, PFDN5, ABCB6, CFAP52, BCL9, CLPTM1L, FECH, ATP9A,
GTPBP4, RAD23B, SLC39A11, ATF7IP, UBA5, EIF5A2, PPM1K, NELFB, DUSP9, DCLK1, CENPM, PDLIM4, TUSC2, FBN3, MAP1LC3B, PPP1R2, RIC8B, BICC1, ZNF333, ISYNA1, SMIM43, C1GALT1, CASP3, DNHD1, SFTA2,
TRIM46, CDC42SE2, KDM4C, SLC48A1, HEMGN, PUF60, FIRRM, CYP2J2, BRSK1, C3orf70, KCNG1, ZNF789, THBS3, NBPF3, SRSF11, ANP32A, RNASEK, FBXO17, GNAL, ERBB2, ADAMTS7, RTL8B, CCNA2, WFIKKN2, FOXD3,
CFAP263, JPH4, ATP5MC1, PRKRIP1, SLC10A3, RNASEH2B, TIAL1, MRM2, ABHD16A, ATG7, FSTL3, ME3, RPP40, ZNF593, SMC2, PRKACB, CFAP298, FAM240C, THRB, SAMD3, ATP5MG, PIGK, TSR1, OSMR, JMY,
VWA5B2, BAG2, ACTG1, SEPTIN4, FASTKD2, SLC33A2, NEURL1, CLN5, COA3, MEAF6, CACNB2, CMTM3, CTDSPL2, CEP192, FAM114A1, INPP5E, RPL23A, PRSS27, CELF1, UEVLD, HACE1, ORAI3, MKNK1, GPR137C, ABCC9,
BAG6, KCNN1, GLB1L3, FAM47E, COMMD8, VRK1, TSLIG2, SMYD2, ANAPC15, CCNB3, SBK1, SAPCD2, KCNH2, NPTX1, LTA4H, ZRANB3, TMEM242, LGALSL, NOVA2, NAALADL2, BMP7, UQCC2, RPL3, CCDC22, APOOL,
IDH3A, RIMS4, ATXN10, ERV3-1, GLRX5, ARPC5, SNRPB, TMEM182, PEX11B, SPRED2, PEX13, CSDE1, TMEM167B, PLA2G4C, DEPDC7, LCP1, CYP26B1, USP47, SMAD5, PAM, BAZ1B, ANKRD12, SNRNP40, FAU, SMTNL2,
SIGMAR1, PLCD1, CDH15, CTPS1, SRP72, MCM2, NRBF2, DNAH6, CDK2AP1, AP5M1, AKIRIN1, SLMAP, GPD1L, CPT2, LDHA, IPPK, AVPI1, TNNI3, EXOC4, FMNL1, ZFYVE26, SAMSN1, PM20D2, CCDC51, USP12,
ZMPSTE24, TMCO1, RABEPK, PANK2, CATSPERT, ESRP2, CWC22, ATAD1, SDF4, FAABTP, FANCD2, PTER, ETV2, CLN8, POLI, TMEM150A, AIM2, MBOAT7, SPATA2L, MFN1, ARL16, GEMIN6, FRMD8, ZBTB46, SIVA1,
TSPAN5, FGF6, PLA2G15, PPP2R1A, BMP8B, TUBB4B, PSCA, SMG7, FERRY3, RCHY1, PIM2, ELMOD2, TRAPPC11, SOCS4, PET100, EIF4G2, USP54, NDE1, SLC25A45, DOHH, MAP3K10, COQ5, HPS3, ENHO, IFT27,
ADAMTS9, SSR1, EEPD1, CALU, SLC35G1, APLP2, C22orf39, FNTA, ZNF791, ETFDH, MLX, RSAD2, TMPRSS2, L3MBTL1, POC5, TMEM105, TMEM131L, GTF2H1, ELP1, CMTR1, RASSF1, BIN1, CTR9, DIPK1A, HERC6,
ORC4, MMP16, TRIP4, CEBPZ, DUSP2, DDIT4L, NCOA1, FIGN, TNS1, FUBP1, TMEM176A, ATL3, VPS13D, RRBP1, ANK2, FGF11, CCDC6, ARID4A, POLR3A, KCNH3, FDXACB1, ARL2BP, C2CD4C, PTBP1, CNOT4,
RAB27A, ZBED3, PDE9A, NLGN4X, UBXN2B, CTDSP2, TRMT112, KCTD21, CA9, RNF31, SPX, GASK1A, SAFB2, PCDH9, EPHB3, SNX2, VKORC1L1, ZCCHC17, HCCS, NOP56, NMRAL1, MTUS2, GNAI2, ISCA1, SORCS3,
PLAGL1, ZNF584, RNF214, PIGQ, ARG2, AP4B1, CDK10, GLT8D2, CCDC9B, DEGS2, RPAP2, PRKDC, MVP, DUSP16, JTB, RPLP1, SLC19A2, SERPINI1, RANBP6, THSD1, PARP2, USP5, ZZEF1, SSBP4, NSD3,
MTF1, SUPT7L, CDK9, RMND1, NR2C2, GJD3, MARK1, SLC38A8, CA11, DUT, ZWINT, RRAGD, MMD2, UBE2D1, SPACA6, S1PR1, TCTN3, CYP20A1, PPP4R2, KLLN, YLPM1, BLTP3B, GRAMD4, BLOC1S1, TMEM37,
SNX25, ARRB2, KMT2E, PLAAT1, SDK1, GTPBP3, FOXA3, LARGE1, HEATR5B, TCHP, C8orf58, MIGA2, AKR1D1, PAXBP1, PPEF1, RCC1L, DNAJC6, FUT1, STAP2, UNC5A, ZFX, GFM2, CDKN1A, NKAIN1, FAM53C,
PCDH1, HDHD2, TMEM201, YBEY, ZNF768, FAM149A, LAMA2, PGGHG, SNAP23, SREK1, PTPRB, ZNF33B, CLPTM1, TACR2, FLCN, GAREM1, IDE, RPS6KL1, PRMT7, NPHP3, AZIN1, ACP6, FAM227A, RBBP5, POLE4,
BRD9, CBR4, HLA-C, SIRT4, U2SURP, ZC3H14, ABR, TBP, SV2B, KLF6, RPP38, TBPL1, SLC26A6, C11orf68, H2BC17, GPM6B, TAF10, TRIM37, FANCE, GOLGA7, TUBGCP2, NDUFV2, SMAD1, PRSS16, PAWR,
NSFL1C, PRICKLE2, BAP18, SAMD13, PODNL1, SAMTOR, FBXO15, PTPRG, MT-ND4L, OGG1, HPCAL1, CAPN14, ALDH1L1, NDUFAF1, ASNS, UBE2R2, KIAA1143, CDKN2A, PKIG, CCDC102B, MRPL22, ZNF689, CRABP2, RPLP2, TYW3,
ELP4, DNM1L, ANKLE2, RETREG3, GRIK4, ZNF114, DMTF1, PCYOX1, PABPC1, RPS19BP1, MCRIP1, CAPS2, KRTAP12-1, GATB, FBXO36, ZNF629, GPKOW, TMEM255A, PLPPR1, HNRNPLL, SAMD15, MPLKIP, RNPS1, CTNS, SEMA6B,
DLX6, SMYD5, TSC22D4, RPL36A-HNRNPH2, NIPAL1, NPM2, TOP3A, DYNC1LI2, HAGHL, ZDHHC12, AMDHD1, INHBA, TLCD4-RWDD3, SNCB, TSPAN10, TTC9B, TOM1L1, CNTNAP5, RAI2, ZNFX1, COX6A1, MRPS2, SPOP, SLC35H1, LSM4,
CNTD1, DDX23, BCL10, PLAA, CASP10, ZNF805, NDUFA7, SYNC, MRPL35, UST, FRMD4A, ST3GAL3, SENP1, RPN1, CPS1, DYNLT5, DDX24, NOL4, ATXN3, MRPS27, ARHGAP22, SYNJ2BP-COX16, KRT10-AS1, TRIM47, CEBPG,
ODAD1, EXOC6B, CCP110, SEMA3A, CLTC, LRRC41, RPS6, TTC7A, RPS6KB2, RDH11, ARMC9, AP5S1, SLC25A10, DNAH7, VSTM2B, CIMAP2, HMMR, PGK1, CREM, FRZB, ZBTB11, PPP4R3B, CHCHD10, RGS12, STEAP2,
CAND1, MYOM3, CRISPLD2, LHFPL6, NQO2, SPOCK3, SLC6A6, TMEM225B, CPOX, STK38, TTC38, THEM4, WDR1, AK4, RASAL3, CHST3, CDH18, RNF2, ZSCAN30, EHD4, TSNAXIP1, ELAVL4, LENG8, C12orf76, PHF23,
SENP3, FTCDNL1, LRRC8C, RBMXL1, ZFPM2, IQSEC1, KRIT1, ZNF875, TICRR, ZIC3, HSD17B12, PHLDA2, CMC4, COG3, FRAS1, RPS6KC1, KNOP1, ELP2, C2orf92, C17orf107, DCAF13, SC5D, MISP, PPT2, CTTNBP2,
LACTB2, MORC3, SNAPC4, NUSAP1, ZNF514, NAA38, H2BC21, ZNF185, GLI1, PDCD4, MTFP1, TPP1, MT-ND3, LRRC8A, ZFP91-CNTF, CSNK1G1, PIGH, SMARCAL1, ELN, CCDC102A, ERLN, CDC14B, BANF1, SHARPIN, ALPL,
OSTF1, CIC, TEX19, SMIM30, ZNF419, TBC1D10B, AMDHD2, DCAF17, PHF11, DYNLL1, RNF130, SARAF, CCNY, P2RX2, RAD51C, DERL3, IVD, SLC38A9, DCAF5, ARHGEF17, MORN5, LCA5, S100PBP, EPB41L4B, ABCC8,
ATR, TPRN, BLOC1S3, TMEM131, MCRS1, VTA1, SEZ6L, SPATA13, C1QTNF2, TMEM143, FHIT, HEMK2, TNNC2, EPHX2, QRICH1, LURAP1, RPS29, RPF1, KCMF1, SLC68A1, MYBPC2, MAD1L1, CENPP, UFC1, C9orf85,
MGME1, TTLL12, BLMH, KLHL2, RCE1, FGF9, ART5, OBSCN-AS1, ASAP3, ERC1, ZNF599, IDH2, SERPINB1, TMEM184A, BBS10, GRSF1, RNF24, RAB6D, ZNF229, PARL, HSP90B1, FNTB, SFR1, LRRC63, FOXO4,
ZBTB49, MPPED2, INSYN2A, IQCE, SDCCAG8, UBE2K, MON2, TIRAP, ZNF462, PIF1, PGLS, IFT81, PRDX5, PODN, HPS4, BYSL, MOB3B, EEF1G, TREX2, MBD3L1, ZBTB35, PRKAA1, GID4, PLD2, FZD7,
PTPRD, RAP1B, MBTD1, GLUD2, UNK, DPP9, RASSF8, SHISAL2A, TM6SF1, TUT1, PIAS1, DNAJC14, APEH, DEPP1, TXNRD3, GAPDH, SPATA18, SLC15A4, STX1A, LIMK1, ZNF189, NHLH1, HS6ST1, NAGPA, CCDC134,
SLC75A1, PSEN1, FCSK, RPS15A, ZFR, PRUNE1, POLR2J3, MTFR1L, GPR137B, KLHL18, HABP4, SEZ6L2, RALBP1, BCKDHA, KBTBD4, ZNF385B, PNPLA6, VWA8, PTP4A1, PHB1, PDIA3, SLC29A3, PHAF1, DENND2B, UROD,
ZNF37A, ALDH16A1, TP53, ESCO1, FLVCR1, KIF12, COX6B1, TOR1AIP1, CHPF, C9orf78, TCOF1, TAF8, RREB1, PGPEP1L, CSGALNACT1, BLZF1, MTMR7, C1orf50, PODXL2, UBE2F, RNF114, SLFN5, PLXNA1, DMD, PIK3R4,
KLHL12, ZNF280C, ILRUN, TRBV6-2, LACC1, KATNIP, CDC27, SUSD4, TOR3A, PCSK1N, VPS37B, ZNF808, EDC4, FANCM, SNX29, PHF21A, RABL6, LRRC45, MRPL14, RBMS1, TMEM198, WDR70, MAN2C1, EYA4, MTURN,
FZR1, HIPK1, TRAPPC3, MINAR1, SEC14L5, KMT2C, ATP6V0A2, TRNAU1AP, TATDN1, ISY1, SPRY1, ZNF43, SH2D5, MRRF, GRWD1, RBM45, RBCK1, DAB2IP, STRIP1, TRAPPC2B, GATD1, SEC23IP, ZBTB7A, SMAD7, SERPIND1,
BAIAP2, ADGRG6, SYTL2, FBXW2, NRARP, VANGL1, DDX6, UMPS, CDC6, PTK6, ST6GAL2, IVNS1ABP, CHTF18, ACTR2, TRIM71, NIPBL, GINS2, PYGO2, CFAP20, CKS1B, SDR39U1, RSPO4, SYT1, CDC73, CSTF3,
SEC61A2, PLIN3, FOXR1, TMEM126A, SCARB1, SPAG5, SUPT16H, UNC5D, NR0B1, TMEM39A, PHLPP1, SMCHD1, INTS12, RSPH3, RAB32, ZNF586, BTN3A2, GLRB, TJP2, TRIM2, DYRK1A, C2CD4A, MAD2L1BP, TFPI2, NUCKS1,
PIGB, CCDC142, DYNLT2B, THAP10, ZNF785, ZNF605, JAZF1, ATP13A3, FIS1, DNPH1, EPS15L1, KLF3, SGPL1, NUDT14, DCUN1D3, ARHGEF18, OSGIN1, ZFP36L1, TUT7, RNF215, ELP5, ACTN3, MAP4, ST7, NCOA6,
NFKB1, HTR3A, UBXN8, SLIRP-OT1, ZNF891, TTC23, CACNA1E, PDGFA, SLC39A10, BRD2, MDGA1, FXYD7, SCLT1, WDR90, ENPP3, TRMT1L, CCZ1B, LTO1, WDR46, SKA1, NTRK1, NPC2, OIP5, LRRN1, TTBK2,
BCDIN3D, TMEM115, NABP1, HAUS1, GALK2, COG8, VAPA, CRAT, SORCS2, RPF2, ARHGEF26, LYRM2, AQR, SPAST, CCDC28A-AS1, YTHDC2, ORMDL1, WASHC2A, ZNHIT1, KDM5C, TMEM245, SLC9A6, DCUN1D5, SF3B1, B4GALT3,
FHL3, WIF1, RHOQ, ST6GALNAC6, NDUFA2, DHX8, UROS, IGSF9, ZNF74, ZFYVE21, ADCY9, PSMF1, ENDOV, TPGS1, FLOT2, EFL1, PAH, CCT4, PYCR2, MON1A, BRINP2, ZNF507, PLCL1, BUD13, CDC25C,
ITK, SH3BGR, CA2, PGRMC2, UBE2Z, GFOD1, SNU13, NEDD4, ANKRD28, DOLPP1, TTL, GPER1, LIPA, INTS14, PAX1, NUP214, SELENOH, ID2, THAP3, TTC1, H1-3, PDSS1, ARHGEF1, SLC43A3, PEX3,
TARS1, CYB5R1, THTPA, PCDH19, ACOT1, DNAAF10, NRXN1, P3H4, SLC7A7, PASK, SPTSSA, RPS5, INTS1, PNPLA8, NUDT19, TMX2, THAP5, GRIN2C, CCDC88A, BICRAL, SON, GOLGA1, CHST2, C5AR2, FRS2,
LRCH4, TAOK3, COG4, EXD2, EBPL, ZNF180, NUDT17, SRRD, BNIP2, ZNF383, TENM4, USP34, CRPPA, ZNF280D, PGAP4, RPL21, DNAH2, SNW1, ACACA, TSLP, GPN1, DLK2, CAMK2N2, CAMLG, NR3C2,
GPNMB, ZNF568, RPA1, CCT7, PDIK1L, PIKFYVE, DNAJC11, ABCC10, NTRK2, CARS2, ZBTB8B, SOX7, ZNF850, RNLS, ATG4A, CDHR2, INO80B, CHRNB2, DPP3, CHAF1A, OTULINL, OGDHL, DRC10, SMPDL3B, TIA1,
EPHA5, KCNK7, AXIN1, CCS, HDIP1, ETNK1, RAPGEF3, GPANK1, SETD4, CDC42, INTS5, TRMT61B, ARFGEF3, SART1, CAMK4, BTBD17, XPR1, CACNA2D4, DYRK1B, ZNF740, SFXN1, ACE, RSPO3, OSBPL5, CDK16,
NCOA5, MBTPS1, PRTFDC1, ABTB2, APLP1, GIPC3, CLASRP, GPATCH4, SLC4A1AP, NGLY1, SYT3, SLC7A2, TIMM22, CXCL2, MBD5, CDIPT, RPL13A, FAM32A, SCAF4, PRPF39, LRRC61, MED14, CCDC138, CAMTA1, STEEP1,
ODAD3, ZNF518B, FHL1, TIPRL, COX5A, CRY2, ATMIN, DLG2, FAM149B1, ATP5MJ, TNPO3, FIGNL1, SMPD1, GPALPP1, BABAM2, SLX4IP, CC2D1A, TUB, SEC24C, ATPAF2, FOXC1, GSAP, HEATR5A, AEN, USP14,
DCP1A, FUCA1, KBTBD2, GPAA1, ADIPOR2, WDSUB1, SLCO5A1, FN3KRP, CHN2, FCHSD2, ARHGEF39, ADAT3, RAD51AP1, PRPF40A, CCDC86, ZDHHC14, TACO1, PELI2, TNNT1, GPATCH8, ZNF212, KDM1B, SMG6, DDX1, SH3PXD2B,
TBC1D9B, NOTUM, ZCWPW1, UNC45A, NIT1, LYSMD4, HSPA14, ATP6V1D, PCYOX1L, ACAT1, YWHAH, HSPD1, RPL30, YIPF5, PARN, HSF4, CFAP418, ADIPOR1, NRCAM, COP1, ATP5F1B, GSDMD, PCYT1A, TTPAL, ZBTB41,
NPEPL1, CACNB3, DMTN, CABCOCO1, SGPP2, SLC26A11, TRMT10C, RPL7, POP4, EPHA7, PPFIA1, ALDH2, CCDC92, ASRGL1, ARMH1, ANKRA2, SEPTIN2, MUC20, DTYMK, CTNND2, ISL2, GIN1, CFAP97, RPS2, EEF1E1,
KREMEN2, NINJ1, BCORL1, DEDD, BMP8A, HOXB7, ZNF804A, KIF2A, SGF29, TPI1, PSMA3, UBA6, SNAPC5, PDPR, RPS4X, ZNF423, CXorf58, HNRNPL, FAM222B, CARD10, TRIB1, BMERB1, LTBR, BCL2L12, SRR,
PLCB1, GMEB1, PABIR2, PRXL2B, CREB1, SLC24A4, IPO8, ZNF76, PLXNC1, PAPOLA, NFKBID, ACSS2, COPS8, COX16, VPS53, TTYH2, GKAP1, CCAR2, ZNF620, FAM111B, GARRE1, KIF7, EXO5, CROT, GUCY1B1,
USP24, EXOSC8, PLOD3, DDI2, AGAP1, FRMD5, RAB8A, ZFP41, NAGLU, UVSSA, EEF1A2, GVQW3, PLXNB1, NFIA, CAP2, VPS4B, CRYM, TMEM176B, TLCD1, HOOK2, NEUROG2, ELAPOR2, NCAPH2, ZDHHC23, CIT,
KDM3A, CDK12, ZNF224, CYFIP2, MED27, AFG1L, PHETA1, EIF2D, DFFA, PPRC1, TMCC2, GNPNAT1, NDUFA9, UCHL5, CCDC97, TIMM8B, LRRC4, INPP1, RAB28, NAXE, ALG14, REV1, SNRPE, MRPL18, PIWIL4,
TP53I13, CNTN4, CLK4, SMIM1, MUS81, ODF2, TPK1, ENPP1, TPP2, MIR9-1HG, CAMK2D, ZSCAN23, FH, RBM26, TSPAN14, MRPL30, PRR5L, HNF4G, DCXR, SLC67A1, DTWD2, BNC1, DUSP6, RNF121, FBXO27,
BUD31, DNAJC21, LUC7L, KCTD18, ST8SIA2, LAPTM4A, PLOD1, POLL, BPNT1, RPL18A, MYO1C, HMBS, FAM117A, NRIP3, TJAP1, PPDPF, ATP11C, CCDC47, MED16, PRKAR2B, WBP4, TDG, SSR3, SLC38A6, PCED1A,
NEK6, GSK3A, PPP3R1, ANGEL1, RAD50, UBE2L3, SLC16A9, MEIS1, FOXJ2, DLEU1, UBE3D, RTL10, KCNJ3, ENTREP3, NFYA, SLX9, GPR146, CCNB2, S100A13, HOXA10, RASSF10, DYNLT3, ADAM10, KIF22, RPL17-C18orf32,
KCTD10, LIX1L, STK16, NEUROD2, PLPP6, SGPP1, PIERCE2, ACKR2, HIVEP1, ECT2, OSER1, FAM133A, GDAP1, MYBL1, BRD4, C10orf53, POLR1C, PLAG1, KCTD20, CDC123, MSI2, RABL2A, HNRNPD, MAGI1, DHX40,
TLN2, FAAP24, CBX7, SREBF2, AKAP8, NSMCE4A, PNPT1, TPM1, RAB3GAP2, FXYD5, AP5Z1, METTL13, ENY2, TUFT1, REM2, QNG1, RBM39, JAK1, PKP4, JADE2, PVALB, FBXO25, ACSL3, TMEM229B, ALKBH7,
TMEM216, ANKS3, LARGE2, RUNDC3A, INPP5B, RGS11, AGPAT4, OXSM, CLEC16A, ABRACL, TMEM203, BRF1, MOSMO, FBF1, GSG1L, HPGD, IDI1, ENOX2, NKX2-1, ZNF793, PMS1, ARHGAP5, JPH3, DSCC1, SMAD6,
GGT7, RAB33A, PPP2R2C, PFN4, ACVR1B, CAST, POM121C, KLRG1, CLCN3, IMP4, TBCA, SPRED1, UXS1, MGAT1, ITGA11, SKA3, TMUB2, PRIMA1, MMUT, MFSD2B, RBMS3, PBX2, MSL3, METTL16, HNRNPA0,
SMNDC1, OR4E2, PRPF38A, USP53, YIF1B, HAUS7, ZNF71, MTMR12, ELMO3, PINK1, NDUFAF6, RPL7L1, SAFB, KATNB1, SSH3, USPL1, LYNX1, ABCC11, PER1, ZNF708, INTS9, EHMT1, FOXP2, PRCC, NSUN2,
MCOLN3, INCENP, PKP3, GLI3, SND1, TM2D1, CATSPERG, GGPS1, MED9, HPSE2, FANCG, TDRD12, ARFGAP3, PTPRK, ZNF324, CDC42EP3, BBX, ABCG4, RNF19A, FIGLA, ZNF268, RHEBL1, MYO1B, CCDC12, SIK2,
CABLES1, GRPEL1, ZNF391, AURKB, IFT56, TFIP11, TTLL1, TTC39A, FBXL13, IGFBP2, PLK5, CACNA1I, GLMP, SPACA5, FBL, ANKRD13B, TMEM123, TMC7, RPSA, FOXN3, SERP2, TRIM9, STAMBP, AKNAD1, ADAM11,
HELZ, LRRC8D, SNRNP200, AJUBA, ACY1, ATP2A1, ARMH2, SWAP70, EEF1E1-BLOC1S5, RNF181, MORF4L1, ARHGDIG, JADE3, GLYCTK, PROKR1, PPP6C, ZER1, OTULIN, LBHD1, DDX42, ABHD13, ACOX3, DYNC1I1, C14orf119, CLNS1A,
C1QBP, MYO9A, AGTRAP, CTBP1, AHNAK, RFC1, ENPP5, GNAS, IL4I1, GABARAPL2, RBM3, RBM27, ZKSCAN1, POT1, KYAT1, IMPACT, EEF1AKMT4, SSPN, TMEM150B, LYRM4, ALMS1, ZFYVE19, C17orf58, SDHD, PHKA1,
PCF11, RPL5, PLEKHM3, FBXO9, POGLUT3, ZBTB25, ZMYND11, BRAF, FAHD2A, PTF1A, PRDM4, SLC35F5, ZDHHC8, CENPK, SORBS2, RAPGEF1, SYNGAP1, TUBG1, TMEM263, MAGIX, RAN, PITX3, BPGM, HINT2, CSTPP1,
PFKL, TARS3, FBXO7, VPS41, DISC1, SNRPD2, NUTF2, TBX3, MAP1B, ILK, PRKD2, TRUB1, CAPN1, CWF19L1, PPIF, CRK, CREB3L2, DQX1, DDX47, ZNF671, NT5DC2, EPHX1, NOA1, ATG3, NOS1AP,
SACK1D, CEP68, XPO5, RNF8, LRCOL1, DPH5, LMAN2, TFDP1, SMARCA2, MYNN, SPEF2, RAVER1, KCNIP2, MBD4, ZNF770, SIRT1, CANT1, MRE11, CHD4, BMAL1, ZNF613, MAPK10, IGFL4, NCAPH, ATP1B3,
AFAP1, NNT, AGRN, NAV2, DR1, GOLGA4, CCT5, NEK4, SHMT1, ZSCAN12, RABGEF1, KRT86, STRIP2, FGF22, ANGPTL4, COA6, FLNA, PABPC4, COMMD3-BMI1, TPD52, DUSP26, ALPI, PIM1, GALNT12, TBX1,
VMAC, LYPD5, WDTC1, TINCR, KHK, ELF2, LSM11, HNRNPA2B1, NPAS3, NUP50, NBDY, CCDC159, PPP1R9B, LIG3, RPL31, NTN3, AFG2B, POP7, RASD2, LY6G5C, EHHADH, KANSL1L, FKBP14, TNFRSF10B, ZDHHC21,
TDRD10, RAB7A, TK2, DYNC1I2, ZNF106, H2BC13, FOS, THRA, TBC1D22A, NOP9, TMEM68, FZD5, EDC3, CFAP61, CENPV, KLF2, TMEM45A, DYNC1H1, RBPJ, CTH, NKAIN4, SFI1, RAB3C, CKLF, MFSD1,
KLHDC7B, RAET1E, WAPL, ERCC6, SAYSD1, GAN, CASKIN2, MYL12A, TPT1, C5orf34, OTUD7B, SOX13, CCDC167, B3GNT3, ESYT3, TTYH3, UBE2L5, DHX30, SERPINH1, B3GLCT, FGF14, SEMA7A, TEX56P, AADAT, UBXN7,
ZNF420, ZNF347, UFSP2, UNC13D, PHF19, ZNF286B, PSMA5, XRCC3, CMC2, GOLM2, XPO4, SLC30A5, TNPO1, ADA2, ZNF329, TOP1MT, SIX5, CLSTN3, GAD1, SESN3, TRAPPC10, TCTA, HMX1, YJU2, TSPAN31,
HSPA12A, CCDC90B, UNC119, INTS7, HNRNPA1, MARCKS, BLOC1S5, RPS11, SPEF1, DGAT1, NLE1, IRF2BP2, C2orf42, SKIC3, C4orf33, B2M, TFB1M, KCNQ5, NPEPPS, CFAP298-TCP10L, CHMP1B, ZMAT3, DCTN2, ZNF235, ADPRM,
PCDH10, SNX24, BIRC3, GNPDA2, PLEKHA1, MAF1, RNF168, TNFSF11, RBFOX1, TMEM101, SOCS2, POLQ, MSI1, MTHFD1, GDAP2, FDPS, GREB1L, PTPRF, PNKD, NFS1, ZNF835, GUCY2D, STIM1, PPIH, LRRN2,
EPS8, RHOB, ATP8B3, SNTB2, CAPZA2, RAE1, MRPL24, RING1, LNX2, RAB29, LRTOMT, PACSIN2, IGF2BP3, TMEM168, GLIPR1L2, GHITM, BRAP, SEC22B, COX17, WDR54, TSPAN12, MYD88, MROH5, TMEM50B, C17orf113,
PACS1, MTERF1, PTTG1, B9D1, ALG10B, HCFC1, HELB, ZNF639, EFNB2, NIPAL2, BRCA1, FGF21, ASB1, SOX10, LEPROT, GLOD4, THUMPD1, VAV3, MRS2, HMGCL, HELQ, GDI2, LARP7, RAB3IP, SCN9A,
TSPAN33, DST, EPHB6, PAX8, ACTR10, ADGRV1, ABRAXAS1, IFNL4, GPBP1L1, RITA1, TCF7L2, SMAP2, SULT6B1, M6PR, ZNF473, DNAJA1, R3HDM1, FAM120A, TFEB, MARCHF5, DDX56, PIEZO1, SLC35A1, HMOX2, IGHMBP2,
UTP11, ZNF548, TRIM28, FBXL20, WNK2, LPGAT1, ILF2, SGO1, DSTN, ITPRIPL2, OGFR, UNC119B, EBAG9, COMTD1, ACCS, VGLL2, TBCK, UHRF2, NSMCE2, VPS26C, CLVS2, IL1RAP, CHCHD1, RWDD2A, MZF1,
TMEM161B, CASKIN1, GPR153, TLN1, BACE1, VKORC1, DCLK2, MED30, LIN9, IKZF2, LNP1, PTPDC1, GTF3C3, PIP4K2B, KLHL32, SPMIP8, RHCG, ZNF121, TTLL11, POU2F1, PER2, ZGRF1, MMP24OS, STRN3, IFT172,
ATAD5, CDC26, ATG9A, SLC9D1, APPL1, ZNF431, NME1, COMMD3, HMGB2, ZNF521, LRRC3B, LMBRD2, ASCC1, PGP, PXMP2, ISM1, HS1BP3, CUTC, SRP19, EML4, ZFY, SEZ6, SMIM26, TKFC, CDC42EP1

Transcription factor: AFF1 (ALF transcription elongation factor 1)
